Gene set: Cystic Adenomatoid Malformation Of Lung, Congenital
Species: Homo sapiens
Database: Harmonizome dataset DisGeNET Gene-Disease Associations
Link: https://www.disgenet.org/browser/0/1/0/C0010668
Set type: disease
Association: gene-disease associations curated from genetic association studies
Measurement: genetic association by data aggregation from genome-wide association and other genetic association studies

Genes (11):
FGF10, FGFR2, SOX2, ELN, FGF7, TP53, KLF5, EGFR, FABP7, FGF9, TTC7A
